thymine catabolic process (GO:0006210)
Mus musculus, miEAA, GO Annotations indirect mature

microRNAs (1):
mmu-miR-17-5p
